# Isobutyl 4-hydroxybenzoate

Organism: Homo sapiens
Source: DSigDB
Evidence: PubChem bioassay activity

Targets (1):
- ESR1 (estrogen receptor 1): Potency 8.6261 uM; Ratio Potency (uM) 41.957 uM; Potency 48.9303 uM
